# rickettsia

Organism: Homo sapiens
Source: Harmonizome dataset GeneRIF Biological Term Annotations
Set type: biological term
Association: gene-biological term associations from literature-supported statements describing functions of genes
Measurement: association by literature curation

Genes (11):
ARPC2, BIRC3, CCL19, CCL21, CD40LG, HMOX1, MAPK14, TLR2, TLR4, VCL, XRCC6
